Gene list: PMC9513395-fonc-12-925537.nxml--STAT2 STAT2
Species: Homo sapiens
Database: Enrichr library Rummagene transcription factors
Study: PMC9513395
Set type: gene sets mined from supplementary tables of open-access papers
Resource: https://rummagene.com/

Genes (19):
ADAR, ZFYVE26, OAS3, PARP12, DTX3L, XAF1, BAZ2A, PARP9, SP110, SP100, IFIH1, RNF213, FKBP15, PARP14, MX1, MX2, OAS2, SAMD9L, STAT1
